Acne
Homo sapiens, DisGeNET, all sources

UMLS: C0702166
Class: Disease or Syndrome

Score 0.3 or more (4):
- MEFV (MEFV innate immunity regulator, pyrin)
- PSTPIP1 (proline-serine-threonine phosphatase interacting protein 1)
- NLRP3 (NLR family pyrin domain containing 3)
- NOD2 (nucleotide binding oligomerization domain containing 2)

Score 0.1 to 0.3 (50):
CCR1, IL10, TLR4, AGA, XIAP, FAS, ABCC6, ARVCF, C4A, COMT, ECM1, ESR1, FGFR2, GP1BB, NR3C1, HLA-B, HPGD, HSD3B2, IL12A, LHCGR, MEIS2, ENPP1, POR, PRKACA, RREB1,
SLCO2A1, STAT4, TBX1, TTN, HIRA, UFD1, KLRC4, DNAH11, AIP, PAPSS2, USP8, H6PD, SEC24C, LPIN2, ERAP1, WNT4, CDH23, XYLT1, GPR101, IL23R, JMJD1C, SH3PXD2B, UBAC2, TTN-AS1, IL12A-AS1

Score below 0.1, mostly text-mined (113):
- TLR2 (toll like receptor 2)
- IL1B (interleukin 1 beta)
- TNF (tumor necrosis factor)
- IGF1 (insulin like growth factor 1)
- IL1A (interleukin 1 alpha)
- CXCL8 (C-X-C motif chemokine ligand 8)
- AR (androgen receptor)
- DEFB4A (defensin beta 4A)
- FOXO1 (forkhead box O1)
- IL6 (interleukin 6)
- IL17A (interleukin 17A)
- PPARG (peroxisome proliferator activated receptor gamma)
- SMIM10L2A (small integral membrane protein 10 like 2A)
- SMIM10L2B (small integral membrane protein 10 like 2B)
- DEFB4B (defensin beta 4B)
- BDNF (brain derived neurotrophic factor)
- DEFB1 (defensin beta 1)
- F2RL1 (F2R like trypsin receptor 1)
- LEP (leptin)
- LYZ (lysozyme)
- ADIPOQ (adiponectin, C1Q and collagen domain containing)
- DCD (dermcidin)
- ABCD2 (ATP binding cassette subfamily D member 2)
- ANXA6 (annexin A6)
- APOC3 (apolipoprotein C3)
- KLK3 (kallikrein related peptidase 3)
- CALCA (calcitonin related polypeptide alpha)
- CAMP (cathelicidin antimicrobial peptide)
- CAV1 (caveolin 1)
- CD79A (CD79a molecule)
- CHI3L1 (chitinase 3 like 1)
- CCR5 (C-C motif chemokine receptor 5)
- CRH (corticotropin releasing hormone)
- CYP17A1 (cytochrome P450 family 17 subfamily A member 1)
- CYP19A1 (cytochrome P450 family 19 subfamily A member 1)
- ACE (angiotensin I converting enzyme)
- DNMT1 (DNA methyltransferase 1)
- FOXO3 (forkhead box O3)
- GAST (gastrin)
- GALNS (galactosamine (N-acetyl)-6-sulfatase)
- GPT (glutamic--pyruvic transaminase)
- HSD3B1 (hydroxy-delta-5-steroid dehydrogenase, 3 beta- and steroid delta-isomerase 1)
- HSD17B3 (hydroxysteroid 17-beta dehydrogenase 3)
- IGFBP7 (insulin like growth factor binding protein 7)
- IGHA1 (immunoglobulin heavy constant alpha 1)
- IL1RN (interleukin 1 receptor antagonist)
- IL18 (interleukin 18)
- ITGAX (integrin subunit alpha X)
- L1CAM (L1 cell adhesion molecule)
- LCN2 (lipocalin 2)
- LGALS7 (galectin 7)
- LPL (lipoprotein lipase)
- MIP (major intrinsic protein of lens fiber)
- MMP2 (matrix metallopeptidase 2)
- NAP1L2 (nucleosome assembly protein 1 like 2)
- PAEP (progestagen associated endometrial protein)
- SERPINE1 (serpin family E member 1)
- SERPINB2 (serpin family B member 2)
- ABCB1 (ATP binding cassette subfamily B member 1)
- SERPINA1 (serpin family A member 1)
- PLAG1 (PLAG1 zinc finger)
- PLXNA2 (plexin A2)
- PPARD (peroxisome proliferator activated receptor delta)
- MAPK8 (mitogen-activated protein kinase 8)
- MAP2K7 (mitogen-activated protein kinase kinase 7)
- PROS1 (protein S)
- PTGS2 (prostaglandin-endoperoxide synthase 2)
- PTPRC (protein tyrosine phosphatase receptor type C)
- RPS10 (ribosomal protein S10)
- CCL5 (C-C motif chemokine ligand 5)
- CCL7 (C-C motif chemokine ligand 7)
- SFPQ (splicing factor proline and glutamine rich)
- SOD1 (superoxide dismutase 1)
- SOX9 (SRY-box transcription factor 9)
- SREBF1 (sterol regulatory element binding transcription factor 1)
- SULT1A1 (sulfotransferase family 1A member 1)
- TIMP2 (TIMP metallopeptidase inhibitor 2)
- TNFRSF1B (TNF receptor superfamily member 1B)
- UROD (uroporphyrinogen decarboxylase)
- VDR (vitamin D receptor)
- ST8SIA4 (ST8 alpha-N-acetyl-neuraminide alpha-2,8-sialyltransferase 4)
- TNFSF12 (TNF superfamily member 12)
- NR1I2 (nuclear receptor subfamily 1 group I member 2)
- CD83 (CD83 molecule)
- NPEPPS (aminopeptidase puromycin sensitive)
- HDAC9 (histone deacetylase 9)
- PSMD6 (proteasome 26S subunit, non-ATPase 6)
- IL18BP (interleukin 18 binding protein)
- NOD1 (nucleotide binding oligomerization domain containing 1)
- SLC9A6 (solute carrier family 9 member A6)
- GNLY (granulysin)
- SETBP1 (SET binding protein 1)
- ANGPTL3 (angiopoietin like 3)
- PSAT1 (phosphoserine aminotransferase 1)
- APH1A (aph-1A gamma-secretase subunit)
- ANGPTL4 (angiopoietin like 4)
- TLR9 (toll like receptor 9)
- SLC52A1 (solute carrier family 52 member 1)
- HDAC8 (histone deacetylase 8)
- RETN (resistin)
- ATOD1 (Dermatitis, atopic)
- SEMA4A (semaphorin 4A)
- PAGR1 (PAXIP1 associated glutamate rich protein 1)
- RNASE7 (ribonuclease A family member 7)
- UBASH3B (ubiquitin associated and SH3 domain containing B)
- ADHFE1 (alcohol dehydrogenase iron containing 1)
- S100A7A (S100 calcium binding protein A7A)
- MIR146A (microRNA 146a)
- TNFSF12-TNFSF13 (TNFSF12-TNFSF13 readthrough)
- LGALS7B (galectin 7B)
- LOC102723407 (immunoglobulin heavy variable 4-38-2-like)
- LOC102724971 (putative V-set and immunoglobulin domain-containing-like protein IGHV4OR15-8)
- ORI6
